chrna1
Homo sapiens, Harmonizome dataset GeneRIF Biological Term Annotations

cholinergic receptor, nicotinic, alpha 1 (muscle). The muscle acetylcholine receptor consiststs of 5 subunits of 4 different types: 2 alpha subunits and 1 each of the beta, gamma, and delta subunits. This gene encodes an alpha subunit that plays a role in acetlycholine binding/channel gating. Alternatively spliced transcript variants encoding different isoforms have been identified. [provided by RefSeq, Nov 2012] (NCBI Entrez Gene Database, 1134)

Set type: biological term
Association: gene-biological term associations from literature-supported statements describing functions of genes
Measurement: association by literature curation

Genes (7):
CHRNA1, CHRNB1, CHRND, CHRNG, HNRNPL, IRF8, RAPSN
